Compound: TC-H 106
Species: Homo sapiens
Database: Probes & Drugs

Targets (4):
- HDAC1 (histone deacetylase 1): biochemical pActivity 5.7; cellular pActivity 6.83
- HDAC10 (histone deacetylase 10): biochemical pActivity 4.18
- HDAC2 (histone deacetylase 2): biochemical pActivity 5.43
- HDAC3 (histone deacetylase 3): biochemical pActivity 6.16; cellular pActivity 6.42
